Organism: Mus musculus
Source: Mouse Genome Informatics, Mammalian Phenotype annotations of single-gene genotypes

Genes whose perturbation gives this phenotype (3):
- Map3k12 (mitogen-activated protein kinase kinase kinase 12): Map3k12<Gt(RRN366)Byg>/Map3k12<Gt(RRN366)Byg> PMID:19287387; Map3k12<tm1.2Adia>/Map3k12<tm1.2Adia> PMID:19287387
- Nos1 (nitric oxide synthase 1, neuronal): Nos1<tm1Plh>/Nos1<tm1Plh> PMID:11992469
- Wld: Wld<s>/Wld<s> PMID:12106171

Phenotype: slow Wallerian degeneration
an increase in the length of time for the process of progressive degeneration of axons distal to an injury to occur
Identifier: MP:0010654
Parent terms: is a abnormal Wallerian degeneration
